# phosphopyruvate hydratase activity

Organism: Schizosaccharomyces pombe
Source: Gene Ontology annotations
Aspect: molecular function
Evidence codes: IBA biological aspect of ancestor; IEA electronic annotation; ISS sequence or structural similarity

Catalysis of the reaction: 2-phospho-D-glycerate = phosphoenolpyruvate + H2O.

Genes annotated directly (2):
- eno101 (enolase): enables, IEA; IBA
- eno102 (enolase): enables, IEA; ISS; IBA

Identifier: GO:0004634
Synonyms: 2-phospho-D-glycerate-hydrolase activity
Parent terms: is a hydro-lyase activity
